Organism: Homo sapiens
Source: Enrichr library Rare Diseases GeneRIF Gene Lists
Set type: genes associated with a disease
Resource: https://www.ncbi.nlm.nih.gov/gene/about-generif

Genes (55):
YWHAZ, EZR, YTHDF2, PTGS2, STAT3, CREB1, CDC37, ESR1, MARK3, HSP90AA1, TSC2, STK11, PRKAB1, SHH, ATM, SMAD9, CRTC1, PAK1, MYH11, INHBB, STRADA, CDKN1B, FHIT, GLI1, PTEN,
MSH3, REEP6, PTCH1, FOXO3, IFITM1, PRKAA1, PLK1, CAB39, TP73, MERTK, MLH1, TNIP2, FOXL2, ENG, CDH1, TP53, GNAS, CDKN1A, HIF1A, CTNNB1, PALB2, MAPK14, STK26, BMPR1A, CYP19A1,
PRKAA2, MSH2, WDR6, CHEK2, SMAD4

Gene set: Peutz Jeghers syndrome
